Organism: Homo sapiens
Source: Enrichr library Tabula Sapiens
Set type: marker genes of a cell type
Resource: https://tabula-sapiens-portal.ds.czbiohub.org/

Genes (100):
ACTG1 B2M BTG1 CD74 EEF1A1 EEF1B2 EIF1 FAU FTH1 FTL H3-3B HLA-B HLA-DPA1 HLA-DRA JCHAIN MT-ATP6 MT-CO1 MT-CO2 MT-CO3 MT-CYB MT-ND1 MT-ND3 MT-ND4 NACA PTMA
RACK1 RPL10A RPL11 RPL12 RPL13A RPL14 RPL15 RPL18 RPL18A RPL19 RPL21 RPL22 RPL23A RPL26 RPL27 RPL27A RPL28 RPL29 RPL3 RPL30 RPL31 RPL32 RPL34 RPL35 RPL35A
RPL36 RPL37 RPL37A RPL38 RPL39 RPL41 RPL5 RPL6 RPL7 RPL7A RPL8 RPL9 RPLP0 RPLP1 RPLP2 RPS10 RPS11 RPS13 RPS14 RPS15 RPS15A RPS16 RPS18 RPS19 RPS2
RPS20 RPS21 RPS23 RPS24 RPS25 RPS26 RPS27 RPS27A RPS28 RPS29 RPS3 RPS3A RPS4X RPS5 RPS6 RPS7 RPS8 RPS9 RPSA SERF2 TMSB10 TMSB4X TPT1 TXNIP UBA52

Set: Pancreas-b Cell
